GO term: ribonucleoside triphosphate phosphatase activity
Species: Canis lupus familiaris
Database: Gene Ontology annotations
Description: Catalysis of the reaction: a ribonucleoside triphosphate + H2O = a ribonucleoside diphosphate + H+ + phosphate.
Identifier: GO:0017111
Synonyms: NTPase activity
Parent terms: is a pyrophosphatase activity
Child terms with annotated genes: GTPase activity (344); ATP hydrolysis activity (273); CTPase activity (2)
Aspect: molecular function
Further genes annotated only to more specific terms: 614
Evidence codes: IBA biological aspect of ancestor; IEA electronic annotation

Genes annotated directly (2):
- ENTPD4 (ectonucleoside triphosphate diphosphohydrolase 4): enables, IEA; IBA
- ENTPD7 (ectonucleoside triphosphate diphosphohydrolase 7): enables, IEA; IBA

Genes annotated directly: enables, IEA (5):
DDX20, DHX29, NTPCR, RAB17, SMPDL3A

Genes annotated directly: enables, IBA; IEA (4):
- ENTPD1 (ectonucleoside triphosphate diphosphohydrolase 1)
- ENTPD2 (ectonucleoside triphosphate diphosphohydrolase 2)
- ENTPD3 (ectonucleoside triphosphate diphosphohydrolase 3)
- ENTPD8 (ectonucleoside triphosphate diphosphohydrolase 8)
